Organism: Homo sapiens
Source: Enrichr library Jensen TISSUES
Set type: genes or proteins expressed in a tissue or cell type
Resource: http://tissues.jensenlab.org/

Genes (29):
POLR3GL, MR1, EPHX4, PKD2L1, EDC4, IFNG, TMPRSS13, TRIM33, RPS12, IL10, IL4, CYB5R5, BCL2, LMLN, GTF3C2, APOE, HAMP, CLPB, TEX28P1, CIMAP2, ODC1, ANXA5, TNF, ZKSCAN8, SERPINH1,
EEF1B2, SRM, CD4, HSPA4

Set: Promastigote
